Organism: Homo sapiens
Source: Enrichr library GeneSigDB
Set type: gene signatures transcribed from tables of published papers
Resource: https://pubmed.ncbi.nlm.nih.gov/22110038/

Genes (10):
- ALDH1A1 (aldehyde dehydrogenase 1 family member A1)
- CD4 (CD4 molecule)
- CHRM1 (cholinergic receptor muscarinic 1)
- COBL (cordon-bleu WH2 repeat protein)
- FHL1 (four and a half LIM domains 1)
- HSPB1 (heat shock protein family B (small) member 1)
- HTR5A (5-hydroxytryptamine receptor 5A)
- KRT14 (keratin 14)
- KRT18 (keratin 18)
- SSTR5 (somatostatin receptor 5)

Gene set: 15917480-table5
Study: PMID:15917480
